Organism: Mus musculus
Source: DoRothEA
Confidence scale: A (highest, curated) to E (lowest, predicted from motifs or co-expression)

Confidence C, negative mode of regulation (2):
- Ciita (class II transactivator)
- Myc (Myc proto-oncogene, bHLH transcription factor)

Confidence C, positive mode of regulation (38):
Creb1, Evi5l, Fstl5, Myo1e, Dlg2, Slc37a1, Lmo7, Acss2, Il24, Mid1, Aoah, Olr1, Nr3c1, Arhgap26, S100a16, Crispld1, Mecom, Kcnk1, Zfp36l1, Lgr4, Ifit2, Il18, Tnik, Plxna2, Pcna,
Crybg1, Ano10, Dmd, Prkch, Mbnl3, Tead1, Nfix, Paqr5, Tnfsf8, Erg, Arap2, Fxr2, Zhx1

Transcription factor: Prdm1 (PR domain containing 1, with ZNF domain)
